microRNA set: GO0010369 chromocenter
Species: Mus musculus
Database: miEAA, miRWalk GO mature

microRNAs (15):
- mmu-let-7b-5p
- mmu-miR-136-5p
- mmu-miR-149-5p
- mmu-miR-204-5p
- mmu-miR-223-3p
- mmu-miR-24-3p
- mmu-miR-26a-5p
- mmu-miR-301b-3p
- mmu-miR-324-3p
- mmu-miR-340-5p
- mmu-miR-34b-5p
- mmu-miR-362-5p
- mmu-miR-541-5p
- mmu-miR-758-3p
- mmu-miR-7b-5p
